microRNA set: planar cell polarity pathway involved in axis elongation
Species: Homo sapiens
Database: miEAA, miRPathDB GO Biological process mature

microRNAs (1):
hsa-miR-487b-3p
